GO term: insulin receptor activity
Species: Homo sapiens
Database: Gene Ontology annotations
Description: Combining with insulin receptor ligand and transmitting the signal across the plasma membrane to initiate a change in cell activity.
Identifier: GO:0005009
Synonyms: insulin-activated receptor activity
Parent terms: is a transmembrane receptor protein tyrosine kinase activity; is a protein-hormone receptor activity
Aspect: molecular function
Evidence codes: IBA biological aspect of ancestor; IDA direct assay; IEA electronic annotation; IGI genetic interaction; NAS non-traceable author statement; TAS traceable author statement

Genes annotated directly (3):
- INSRR (insulin receptor related receptor): enables, IBA
- INSR (insulin receptor): enables, IGI with INS (occurs in aortic smooth muscle cell) PMID:19727662; IDA PMID:38056462; IDA PMID:6849137; IDA PMID:8440175; 3 more
- IGF1R (insulin like growth factor 1 receptor): enables, IBA

Complexes and other annotated entities (4):
- INS-INSR receptor-ligand complex: enables, NAS PMID:37001136
- INSR, insulin receptor complex: enables, NAS PMID:26027733
- INSR-IGF1R, hybrid insulin receptor complex: enables, NAS PMID:35660159
- Insulin-like growth factor 1 receptor complex: enables, NAS PMID:31594955
